Regulator (lncRNA or gene): RP11-531A24.3
Species: Homo sapiens
Database: LncTarD

Negatively regulated targets (1):
- ANXA2 (annexin A2): Atherosclerosis, apoptosis process(+);cell migration(+);; PMID 34721681
